Organism: Mus musculus
Source: MSigDB 2026.2.Mm, Mammalian Phenotype Ontology

Members (14):
Jag1 Cdkn1b Jag2 Chd7 Lrrn1 Ptk7 Hes1 Nr2f1 Eya1 Nog Hes5 Six1 Emx2 Fgfr1

Gene list: MP_INCREASED_COCHLEAR_INNER_HAIR_CELL_NUMBER
increased number (or more than the expected single row) of the flask-shaped inner hair sensory cells of the organ of Corti
Exact source: MP:0004395
